Organism: Homo sapiens
Source: DGIdb

Targets (8):
- DRD1 (dopamine receptor D1): DTC
- DRD3 (dopamine receptor D3): DTC
- EHMT2 (euchromatic histone lysine methyltransferase 2): DTC
- HPGD (15-hydroxyprostaglandin dehydrogenase): DTC
- KDM4A (lysine demethylase 4A): DTC
- KDM4E (lysine demethylase 4E): DTC
- TAAR1 (trace amine associated receptor 1): DTC
- VDR (vitamin D receptor): DTC

Compound: SKF-89626
